# Elevated expression in oligodendrocyte (brain cell type)

Organism: Homo sapiens
Source: Human Protein Atlas

Genes (616):
- FRK: (group enriched, 103.4 nCPM)
- SHROOM4: (cell type enhanced, 807.8 nCPM)
- SALL1: (cell type enhanced, 61.7 nCPM)
- SGK3: (cell type enhanced, 659.9 nCPM)
- ENDOD1 (endonuclease domain containing 1): (cell type enhanced, 209.4 nCPM)
- SYPL1: (cell type enhanced, 144.7 nCPM)
- JOSD2: (cell type enhanced, 55.3 nCPM)
- CRYAB: (cell type enhanced, 1086.7 nCPM)
- PCSK6: (group enriched, 1025.3 nCPM)
- ASPA: (cell type enhanced, 414.7 nCPM)
- MYRF: (group enriched, 415.4 nCPM)
- LRRC63: (group enriched, 366.8 nCPM)
- LAYN (layilin): (cell type enhanced, 41.8 nCPM)
- C1GALT1C1L (C1GALT1 specific chaperone 1 like): (cell type enhanced, 2.6 nCPM)
- LDB3: (group enriched, 423.2 nCPM)
- PIP4K2A: (cell type enhanced, 2968.6 nCPM)
- ARHGEF2: (cell type enhanced, 175.3 nCPM)
- TMEM125 (transmembrane protein 125): (cell type enriched, 111.0 nCPM)
- CD82: (cell type enhanced, 61.3 nCPM)
- DPYSL5: (cell type enhanced, 593.5 nCPM)
- POPDC1: (cell type enhanced, 23.3 nCPM)
- CYB5R2: (cell type enhanced, 17.1 nCPM)
- INTS13: (cell type enhanced, 94.7 nCPM)
- LSMEM2: (cell type enhanced, 5.5 nCPM)
- PLEKHH1: (group enriched, 1170.9 nCPM)
- ADAP1: (cell type enhanced, 84.1 nCPM)
- APLP1: (cell type enhanced, 746.7 nCPM)
- ARRDC2: (cell type enhanced, 32.6 nCPM)
- SPTLC2: (cell type enhanced, 302.5 nCPM)
- CNDP1: (group enriched, 905.4 nCPM)
- SLC48A1: (cell type enhanced, 173.2 nCPM)
- MID1IP1: (cell type enhanced, 65.4 nCPM)
- UGT8: (group enriched, 1203.7 nCPM)
- SYNJ2: (cell type enriched, 978.0 nCPM)
- ZCCHC24: (cell type enhanced, 271.1 nCPM)
- ARHGAP23: (cell type enhanced, 218.7 nCPM)
- LARP6: (cell type enhanced, 166.4 nCPM)
- ARHGEF37: (cell type enhanced, 133.3 nCPM)
- TESK2: (cell type enhanced, 2.9 nCPM)
- RAB7B: (cell type enhanced, 20.3 nCPM)
- SLC22A15: (cell type enhanced, 472.4 nCPM)
- ERBIN (erbb2 interacting protein): (cell type enhanced, 1720.4 nCPM)
- ZFP57: (group enriched, 5.2 nCPM)
- HSPA2: (cell type enhanced, 184.0 nCPM)
- AZGP1: (group enriched, 11.4 nCPM)
- TTLL7: (cell type enhanced, 2322.4 nCPM)
- CDC42EP1: (cell type enhanced, 72.2 nCPM)
- JPT2 (Jupiter microtubule associated homolog 2): (cell type enhanced, 36.7 nCPM)
- EDIL3: (cell type enhanced, 3119.7 nCPM)
- LAMP2: (cell type enhanced, 659.3 nCPM)
- DLG1 (discs large MAGUK scaffold protein 1): (cell type enhanced, 2396.9 nCPM)
- ZNF536: (cell type enhanced, 1374.0 nCPM)
- ENOSF1: (cell type enhanced, 304.2 nCPM)
- LRRC1 (leucine rich repeat containing 1): (cell type enhanced, 289.6 nCPM)
- GAL3ST1: (group enriched, 82.4 nCPM)
- SCD: (group enriched, 714.3 nCPM)
- NMUR2 (neuromedin U receptor 2): (cell type enhanced, 28.6 nCPM)
- KLHL4 (kelch like family member 4): (cell type enhanced, 441.8 nCPM)
- ZEB2: (cell type enhanced, 2287.4 nCPM)
- MBP: (group enriched, 5605.9 nCPM)
- FMO4: (cell type enhanced, 35.8 nCPM)
- UNC5B: (cell type enhanced, 137.4 nCPM)
- NEK3: (cell type enhanced, 159.6 nCPM)
- HHIP: (cell type enhanced, 731.0 nCPM)
- TUBB4A: (cell type enhanced, 221.3 nCPM)
- CDSN: (group enriched, 1.6 nCPM)
- GPRC5B: (cell type enhanced, 434.0 nCPM)
- SGK2 (serum/glucocorticoid regulated kinase 2): (cell type enhanced, 42.3 nCPM)
- CNTNAP4: (cell type enhanced, 1.6 nCPM)
- DHCR24: (cell type enhanced, 120.4 nCPM)
- LZTS2: (cell type enhanced, 83.3 nCPM)
- EFHD1: (cell type enhanced, 275.2 nCPM)
- SLCO6A1: (cell type enhanced, 4.0 nCPM)
- PLD1: (group enriched, 747.6 nCPM)
- DDO: (cell type enhanced, 16.3 nCPM)
- FAM53A: (cell type enhanced, 17.4 nCPM)
- FAM124A: (cell type enhanced, 396.6 nCPM)
- GAB2: (cell type enhanced, 836.4 nCPM)
- GAMT: (cell type enhanced, 63.8 nCPM)
- ELAPOR2: (cell type enhanced, 511.4 nCPM)
- TMPRSS5: (group enriched, 25.6 nCPM)
- IL1RAPL1: (cell type enhanced, 9661.2 nCPM)
- RFFL: (cell type enhanced, 149.5 nCPM)
- SUN2 (Sad1 and UNC84 domain containing 2): (cell type enhanced, 247.9 nCPM)
- MYO1E (myosin IE): (cell type enhanced, 551.1 nCPM)
- GNAI1: (cell type enhanced, 625.4 nCPM)
- PTGDS: (cell type enhanced, 1969.6 nCPM)
- SPP1: (group enriched, 901.7 nCPM)
- SLC45A3: (group enriched, 66.9 nCPM)
- KCNAB1: (cell type enhanced, 22.9 nCPM)
- TFEB: (cell type enhanced, 207.2 nCPM)
- CFTR (CF transmembrane conductance regulator): (cell type enhanced, 247.2 nCPM)
- GREM1: (group enriched, 102.3 nCPM)
- HIPK2: (cell type enhanced, 747.0 nCPM)
- ZNF676: (cell type enhanced, 60.7 nCPM)
- TTYH2: (cell type enhanced, 359.7 nCPM)
- NXPE3 (neurexophilin and PC-esterase domain family member 3): (cell type enhanced, 288.7 nCPM)
- PCDH9: (cell type enhanced, 17073.9 nCPM)
- SEC14L5: (cell type enhanced, 202.1 nCPM)
- CA14: (cell type enhanced, 27.6 nCPM)
- PDE11A: (cell type enhanced, 5.3 nCPM)
- PRRG1 (proline rich and Gla domain 1): (cell type enhanced, 339.3 nCPM)
- C21orf91: (cell type enhanced, 165.2 nCPM)
- FRYL: (cell type enhanced, 2067.8 nCPM)
- MAP4K5 (mitogen-activated protein kinase kinase kinase kinase 5): (cell type enhanced, 1145.1 nCPM)
- PRR18: (group enriched, 84.3 nCPM)
- SOX8: (group enriched, 85.8 nCPM)
- CPEB1: (cell type enhanced, 238.9 nCPM)
- KIF13B: (cell type enhanced, 687.8 nCPM)
- TK1 (thymidine kinase 1): (cell type enhanced, 2.6 nCPM)
- DNAJC6: (cell type enhanced, 1616.5 nCPM)
- HMSD: (cell type enriched, 15.8 nCPM)
- NIPAL4: (cell type enriched, 30.2 nCPM)
- CMTM5: (cell type enhanced, 204.9 nCPM)
- SH3TC2: (group enriched, 386.8 nCPM)
- LIPC: (cell type enhanced, 29.0 nCPM)
- STXBP3: (cell type enhanced, 335.4 nCPM)
- HOXD1: (cell type enriched, 30.6 nCPM)
- PACSIN3 (protein kinase C and casein kinase substrate in neurons 3): (cell type enhanced, 14.0 nCPM)
- COBL: (cell type enhanced, 771.7 nCPM)
- NKX6-2: (cell type enriched, 423.0 nCPM)
- ARHGAP1: (cell type enhanced, 147.5 nCPM)
- CDH1 (cadherin 1): (group enriched, 53.1 nCPM)
- CLCA2 (chloride channel accessory 2): (cell type enriched, 2.8 nCPM)
- RHOU: (cell type enhanced, 231.8 nCPM)
- RAB30: (cell type enhanced, 200.9 nCPM)
- TMEM165: (cell type enriched, 1598.0 nCPM)
- MYO1D: (cell type enhanced, 957.4 nCPM)
- RYBP: (cell type enhanced, 764.6 nCPM)
- MARCKSL1: (cell type enhanced, 724.2 nCPM)
- CHST3: (cell type enhanced, 63.5 nCPM)
- TBC1D12: (cell type enhanced, 463.4 nCPM)
- SLC24A2 (solute carrier family 24 member 2): (cell type enhanced, 4299.7 nCPM)
- ACP7: (cell type enhanced, 12.6 nCPM)
- SECISBP2L: (cell type enhanced, 598.0 nCPM)
- EFNA1: (group enriched, 35.2 nCPM)
- MINDY1: (cell type enhanced, 28.0 nCPM)
- MAL: (group enriched, 286.7 nCPM)
- MAP7 (microtubule associated protein 7): (cell type enhanced, 2683.2 nCPM)
- MRAP: (group enriched, 5.3 nCPM)
- ENSG00000261717: (cell type enhanced, 10.3 nCPM)
- DEPDC7: (cell type enhanced, 14.5 nCPM)
- AGPAT4: (cell type enhanced, 750.4 nCPM)
- ERMN: (cell type enriched, 407.8 nCPM)
- ELMO1: (cell type enhanced, 2508.4 nCPM)
- EEIG1: (cell type enhanced, 164.2 nCPM)
- SLCO3A1: (cell type enhanced, 1067.6 nCPM)
- SPACDR: (cell type enhanced, 21.5 nCPM)
- RGCC: (cell type enhanced, 207.9 nCPM)
- MND1 (meiotic nuclear divisions 1): (group enriched, 42.8 nCPM)
- ZDHHC20: (cell type enhanced, 724.3 nCPM)
- PAIP2B: (cell type enhanced, 46.2 nCPM)
- VRK2: (cell type enhanced, 659.6 nCPM)
- COLGALT2: (cell type enhanced, 576.5 nCPM)
- JAM3: (cell type enhanced, 490.3 nCPM)
- BOK: (group enriched, 99.2 nCPM)
- HHATL: (group enriched, 110.4 nCPM)
- EQTN: (cell type enhanced, 5.5 nCPM)
- PIEZO2: (cell type enriched, 586.2 nCPM)
- PACS2: (cell type enhanced, 284.7 nCPM)
- DUSP16: (cell type enhanced, 258.1 nCPM)
- MEGF10: (cell type enhanced, 637.4 nCPM)
- RASSF2: (group enriched, 182.8 nCPM)
- CA2: (cell type enhanced, 412.5 nCPM)
- DEPTOR: (cell type enhanced, 242.2 nCPM)
- RNASE1: (cell type enhanced, 446.3 nCPM)
- FKBP6: (cell type enhanced, 1.8 nCPM)
- NKX2-8: (group enriched, 8.4 nCPM)
- QDPR: (group enriched, 754.7 nCPM)
- PI16: (cell type enhanced, 82.0 nCPM)
- NPC1: (cell type enhanced, 332.1 nCPM)
- PLIN3 (perilipin 3): (cell type enhanced, 30.7 nCPM)
- KNOP1: (cell type enhanced, 241.9 nCPM)
- PRUNE2: (cell type enhanced, 1535.5 nCPM)
- FA2H: (cell type enhanced, 572.3 nCPM)
- HPN: (cell type enhanced, 60.7 nCPM)
- ZNF705G: (cell type enhanced, 1.3 nCPM)
- KIF6: (cell type enhanced, 443.9 nCPM)
- MEIS1: (cell type enhanced, 348.5 nCPM)
- MDFIC2: (group enriched, 17.3 nCPM)
- NPB: (cell type enhanced, 11.9 nCPM)
- FZD5: (cell type enhanced, 10.3 nCPM)
- PAQR6: (cell type enhanced, 96.1 nCPM)
- PXK: (group enriched, 1093.6 nCPM)
- C18orf54: (cell type enhanced, 26.2 nCPM)
- CCNB3 (cyclin B3): (cell type enhanced, 17.7 nCPM)
- FRMD5: (cell type enhanced, 3359.4 nCPM)
- LGR5: (cell type enhanced, 206.9 nCPM)
- SORT1: (cell type enhanced, 865.7 nCPM)
- RFTN2: (cell type enhanced, 605.8 nCPM)
- C1orf122: (cell type enhanced, 178.4 nCPM)
- FAM107B (family with sequence similarity 107 member B): (cell type enhanced, 865.7 nCPM)
- ENPP6: (group enriched, 159.1 nCPM)
- ATP10B: (cell type enhanced, 772.5 nCPM)
- PPP1R14A (protein phosphatase 1 regulatory inhibitor subunit 14A): (cell type enhanced, 601.6 nCPM)
- CAVIN4 (caveolae associated protein 4): (cell type enhanced, 45.7 nCPM)
- ABTB2: (cell type enhanced, 299.5 nCPM)
- LPGAT1: (cell type enhanced, 826.1 nCPM)
- FUT8: (cell type enhanced, 1591.0 nCPM)
- MAP6D1: (group enriched, 129.3 nCPM)
- CUEDC1: (cell type enhanced, 222.3 nCPM)
- ATG4C: (cell type enhanced, 630.6 nCPM)
- LLGL1: (cell type enhanced, 25.5 nCPM)
- PPP2R2B: (cell type enhanced, 6557.0 nCPM)
- FOXN2: (cell type enhanced, 436.3 nCPM)
- GPR62: (group enriched, 34.2 nCPM)
- TYR: (cell type enhanced, 4.9 nCPM)
- GINS4: (cell type enhanced, 3.6 nCPM)
- SMIM5: (group enriched, 27.4 nCPM)
- CPB2: (cell type enhanced, 87.4 nCPM)
- DTX4: (cell type enhanced, 91.5 nCPM)
- TRPM1: (cell type enriched, 62.9 nCPM)
- FBXO32: (cell type enhanced, 255.7 nCPM)
- SRCIN1: (cell type enhanced, 442.5 nCPM)
- CIROP: (cell type enhanced, 1.7 nCPM)
- MAP4K4: (cell type enhanced, 1850.7 nCPM)
- HEPACAM: (group enriched, 286.9 nCPM)
- ENPP2: (cell type enhanced, 1518.1 nCPM)
- NT5DC1: (group enriched, 685.2 nCPM)
- SHC4: (cell type enhanced, 99.7 nCPM)
- CLDN11 (claudin 11): (cell type enhanced, 3.7 nCPM)
- OR4N2: (cell type enhanced, 1.0 nCPM)
- RNF13: (cell type enhanced, 835.0 nCPM)
- MOSPD2: (cell type enhanced, 187.5 nCPM)
- RAB40B: (cell type enhanced, 241.5 nCPM)
- CLCA4: (group enriched, 54.9 nCPM)
- TSPAN15: (cell type enhanced, 150.6 nCPM)
- ANXA13: (cell type enhanced, 5.1 nCPM)
- SLAIN1 (SLAIN family member 1): (cell type enhanced, 1777.8 nCPM)
- PHLPP1: (cell type enhanced, 2621.0 nCPM)
- DIPK1C: (group enriched, 42.4 nCPM)
- RAPGEF3: (cell type enhanced, 59.1 nCPM)
- TCP11L2: (cell type enhanced, 164.8 nCPM)
- DDR1: (cell type enhanced, 97.1 nCPM)
- DNAJB2: (cell type enhanced, 189.2 nCPM)
- ATP6V0D2: (cell type enhanced, 13.4 nCPM)
- TMEM278: (cell type enriched, 3.8 nCPM)
- TMTC4: (group enriched, 271.0 nCPM)
- FGFR2: (group enriched, 929.3 nCPM)
- IQGAP1: (cell type enhanced, 555.0 nCPM)
- COL4A5: (cell type enhanced, 863.3 nCPM)
- TNFAIP6: (group enriched, 7.8 nCPM)
- SHROOM1: (cell type enhanced, 58.0 nCPM)
- TGFA: (cell type enhanced, 56.1 nCPM)
- CR1: (cell type enhanced, 8.2 nCPM)
- TREH: (group enriched, 13.7 nCPM)
- TMEM139: (group enriched, 7.9 nCPM)
- PLCL1: (cell type enhanced, 3101.5 nCPM)
- MOB3B: (cell type enhanced, 814.1 nCPM)
- RHOG: (cell type enhanced, 81.7 nCPM)
- PLAAT3: (cell type enhanced, 474.0 nCPM)
- PHLDB1: (cell type enhanced, 392.0 nCPM)
- PCLAF: (cell type enhanced, 1.6 nCPM)
- CFL2: (cell type enhanced, 126.2 nCPM)
- SEPTIN4: (group enriched, 296.5 nCPM)
- H2BC4 (H2B clustered histone 4): (cell type enhanced, 16.8 nCPM)
- STMN4: (cell type enriched, 365.0 nCPM)
- TF: (group enriched, 1970.0 nCPM)
- TRPV6: (cell type enriched, 10.1 nCPM)
- SEMA6A: (cell type enhanced, 521.9 nCPM)
- TP53TG5: (cell type enriched, 238.4 nCPM)
- SYT9: (cell type enhanced, 249.4 nCPM)
- HIP1: (cell type enhanced, 575.9 nCPM)
- TALDO1: (cell type enhanced, 131.6 nCPM)
- LPAR1: (group enriched, 1006.4 nCPM)
- ARHGAP21: (cell type enhanced, 1542.2 nCPM)
- CHADL: (group enriched, 139.2 nCPM)
- SELENOP (selenoprotein P): (cell type enhanced, 764.7 nCPM)
- SPSB1: (cell type enhanced, 48.2 nCPM)
- MOG: (group enriched, 841.5 nCPM)
- RNF220: (cell type enhanced, 4026.7 nCPM)
- RBP7: (cell type enhanced, 37.6 nCPM)
- PRR5L: (cell type enhanced, 546.9 nCPM)
- ACER3: (cell type enhanced, 531.1 nCPM)
- BTBD16: (cell type enhanced, 16.7 nCPM)
- PTK6: (cell type enhanced, 2.3 nCPM)
- ELOVL1: (group enriched, 135.3 nCPM)
- IPO13: (cell type enhanced, 104.4 nCPM)
- GLIPR2 (GLI pathogenesis related 2): (cell type enhanced, 56.7 nCPM)
- ABCA2: (group enriched, 623.2 nCPM)
- ENSG00000285218: (group enriched, 333.3 nCPM)
- PLP1: (group enriched, 6763.0 nCPM)
- COL9A2 (collagen type IX alpha 2 chain): (cell type enhanced, 139.3 nCPM)
- HS3ST5: (cell type enhanced, 934.2 nCPM)
- ADAMTS14: (group enriched, 24.9 nCPM)
- SEPTIN8: (cell type enhanced, 259.9 nCPM)
- CLDND1 (claudin domain containing 1): (cell type enriched, 911.7 nCPM)
- MOBP: (cell type enriched, 2942.1 nCPM)
- RNF125: (cell type enhanced, 89.3 nCPM)
- DMRTA2 (DMRT like family A2): (cell type enhanced, 1.5 nCPM)
- P2RX7: (cell type enhanced, 312.9 nCPM)
- OPALIN: (group enriched, 469.7 nCPM)
- TPRN: (cell type enhanced, 61.6 nCPM)
- CDC42EP2: (cell type enhanced, 24.6 nCPM)
- BEST1: (cell type enhanced, 70.7 nCPM)
- KEL: (cell type enriched, 54.7 nCPM)
- SIK3 (SIK family kinase 3): (cell type enhanced, 2857.8 nCPM)
- PAQR8: (cell type enhanced, 1.7 nCPM)
- EMILIN2: (group enriched, 30.6 nCPM)
- IP6K3 (inositol hexakisphosphate kinase 3): (cell type enhanced, 26.7 nCPM)
- CCDC122: (cell type enhanced, 168.5 nCPM)
- FAM178B: (cell type enhanced, 42.6 nCPM)
- CAPN13: (cell type enhanced, 16.9 nCPM)
- MAGEC3: (cell type enhanced, 51.7 nCPM)
- ANKRD18A: (cell type enhanced, 136.5 nCPM)
- ADIPOR2: (group enriched, 643.3 nCPM)
- QKI: (cell type enhanced, 7417.4 nCPM)
- IFIT2: (cell type enhanced, 33.1 nCPM)
- LRRC8D: (cell type enhanced, 40.8 nCPM)
- SLC44A1: (group enriched, 4379.5 nCPM)
- GXYLT2 (glucoside xylosyltransferase 2): (cell type enhanced, 121.8 nCPM)
- EFS: (cell type enhanced, 79.4 nCPM)
- ERLN: (cell type enriched, 7.9 nCPM)
- MBOAT1: (cell type enhanced, 105.7 nCPM)
- SLC5A11: (cell type enriched, 1101.4 nCPM)
- TSPAN8: (group enriched, 33.2 nCPM)
- SLCO1A2: (group enriched, 712.7 nCPM)
- POLR2F: (group enriched, 726.2 nCPM)
- KLHL32: (cell type enhanced, 1122.6 nCPM)
- KIAA1755: (cell type enhanced, 234.2 nCPM)
- LMTK1 (lemur tail kinase 1): (group enriched, 435.8 nCPM)
- CTSV: (cell type enhanced, 4.9 nCPM)
- OMA1: (cell type enhanced, 8.2 nCPM)
- KRT83: (cell type enhanced, 1.2 nCPM)
- GNG8: (cell type enhanced, 4.7 nCPM)
- TRIM2: (cell type enhanced, 1944.6 nCPM)
- MVB12B: (cell type enhanced, 976.8 nCPM)
- GPR37: (cell type enriched, 466.1 nCPM)
- CSRP1: (group enriched, 252.4 nCPM)
- GPIHBP1: (group enriched, 34.6 nCPM)
- GSN: (group enriched, 706.2 nCPM)
- HSD17B3: (group enriched, 107.7 nCPM)
- AFMID: (group enriched, 163.0 nCPM)
- ZNF189: (cell type enhanced, 178.3 nCPM)
- CTNNA3: (cell type enhanced, 7394.5 nCPM)
- DDX4: (cell type enhanced, 14.2 nCPM)
- ENO4: (cell type enhanced, 198.8 nCPM)
- NACAD: (cell type enhanced, 49.7 nCPM)
- C2CD4D: (cell type enhanced, 3.3 nCPM)
- S100A1: (group enriched, 171.7 nCPM)
- PHGDH: (cell type enhanced, 56.7 nCPM)
- CPOX: (cell type enriched, 42.8 nCPM)
- CHST6: (cell type enhanced, 23.4 nCPM)
- AGMO: (cell type enhanced, 62.6 nCPM)
- CPNE2: (cell type enhanced, 131.1 nCPM)
- KCNJ2: (cell type enhanced, 237.5 nCPM)
- CDC20: (cell type enhanced, 2.7 nCPM)
- MTMR10: (cell type enhanced, 242.9 nCPM)
- FOLH1: (cell type enriched, 694.1 nCPM)
- CDK19: (cell type enhanced, 951.2 nCPM)
- BAMBI: (group enriched, 25.7 nCPM)
- DMBT1: (cell type enriched, 5.4 nCPM)
- CCNE2: (cell type enhanced, 49.8 nCPM)
- SLC12A2: (cell type enhanced, 848.9 nCPM)
- MAN2A1: (cell type enriched, 3403.4 nCPM)
- HAPLN2: (cell type enriched, 543.6 nCPM)
- TMEM98: (group enriched, 256.6 nCPM)
- SLC25A13: (cell type enhanced, 759.9 nCPM)
- DAPK2: (cell type enhanced, 179.9 nCPM)
- NCKAP5: (cell type enhanced, 2771.2 nCPM)
- KCNH8: (group enriched, 1153.5 nCPM)
- STEAP1B: (group enriched, 84.4 nCPM)
- ADAMTS4: (group enriched, 95.5 nCPM)
- DMRT2: (cell type enriched, 16.7 nCPM)
- SYNGR2: (group enriched, 58.6 nCPM)
- GCA: (cell type enhanced, 122.3 nCPM)
- CBR1: (cell type enhanced, 207.7 nCPM)
- TRPM6: (group enriched, 117.3 nCPM)
- IFNA13 (interferon alpha 13): (group enriched, 3.2 nCPM)
- HTRA1 (HtrA serine peptidase 1): (cell type enhanced, 220.5 nCPM)
- CYP2J2: (cell type enhanced, 127.4 nCPM)
- MET: (cell type enhanced, 44.2 nCPM)
- MYO1A: (cell type enhanced, 1.3 nCPM)
- H4C5: (cell type enhanced, 4.0 nCPM)
- GATA1 (GATA binding protein 1): (cell type enhanced, 1.3 nCPM)
- DIP2B: (cell type enhanced, 1310.1 nCPM)
- SLC35D2: (cell type enhanced, 190.8 nCPM)
- CPS1: (cell type enhanced, 45.8 nCPM)
- TMEM273: (cell type enhanced, 42.1 nCPM)
- ABCA8: (group enriched, 684.9 nCPM)
- ADA: (cell type enhanced, 12.4 nCPM)
- AIF1L: (cell type enhanced, 77.2 nCPM)
- PMP22: (cell type enhanced, 324.0 nCPM)
- INF2: (cell type enhanced, 154.0 nCPM)
- CPA2 (carboxypeptidase A2): (cell type enriched, 6.8 nCPM)
- DOCK10: (cell type enhanced, 2639.5 nCPM)
- CD9: (cell type enhanced, 263.5 nCPM)
- IFNA2 (interferon alpha 2): (group enriched, 2.8 nCPM)
- SLC2A2 (solute carrier family 2 member 2): (cell type enhanced, 6.1 nCPM)
- CREB5: (cell type enhanced, 998.9 nCPM)
- GATM (glycine amidinotransferase): (cell type enhanced, 227.1 nCPM)
- EVI2A: (cell type enhanced, 95.4 nCPM)
- NINJ2 (ninjurin 2): (group enriched, 222.5 nCPM)
- SLCO1B1: (group enriched, 18.1 nCPM)
- MKRN3: (cell type enhanced, 239.6 nCPM)
- SEMA3B: (cell type enhanced, 247.7 nCPM)
- CNTN2: (group enriched, 537.4 nCPM)
- TMEM171: (cell type enhanced, 5.1 nCPM)
- ITGA2: (cell type enhanced, 479.7 nCPM)
- PTPRH: (cell type enhanced, 6.6 nCPM)
- PRIMA1: (cell type enhanced, 130.9 nCPM)
- TTLL11: (cell type enhanced, 438.7 nCPM)
- TMTC2: (cell type enhanced, 3223.6 nCPM)
- CLEC2A: (cell type enhanced, 4.2 nCPM)
- TMEFF1: (cell type enhanced, 441.6 nCPM)
- GALNT6: (cell type enhanced, 70.4 nCPM)
- FAM221A: (cell type enhanced, 131.0 nCPM)
- SMIM1: (cell type enhanced, 4.1 nCPM)
- CERCAM: (group enriched, 743.3 nCPM)
- ODAPH: (cell type enhanced, 3.9 nCPM)
- C10orf90: (group enriched, 1414.6 nCPM)
- TCF12: (cell type enhanced, 2436.8 nCPM)
- IGSF11: (cell type enhanced, 589.6 nCPM)
- AMPD3: (cell type enhanced, 129.5 nCPM)
- GIPR: (cell type enhanced, 15.5 nCPM)
- NOX4 (NADPH oxidase 4): (cell type enhanced, 64.4 nCPM)
- FTH1: (cell type enhanced, 1714.3 nCPM)
- VWA1: (cell type enhanced, 129.4 nCPM)
- LITAF (lipopolysaccharide induced TNF factor): (cell type enhanced, 117.8 nCPM)
- ST3GAL4: (cell type enhanced, 137.1 nCPM)
- RAB6C: (cell type enhanced, 5.9 nCPM)
- PLLP: (group enriched, 376.6 nCPM)
- AMER2: (group enriched, 405.3 nCPM)
- PLEKHG3: (cell type enhanced, 154.3 nCPM)
- SH3BP4: (cell type enhanced, 103.7 nCPM)
- DPYD: (cell type enhanced, 2324.6 nCPM)
- CCP110: (cell type enhanced, 318.3 nCPM)
- TSC22D4: (cell type enhanced, 279.7 nCPM)
- FAM13C: (cell type enhanced, 758.6 nCPM)
- TUBA1A: (cell type enhanced, 786.8 nCPM)
- SPINT2: (cell type enhanced, 55.1 nCPM)
- CCDC150: (cell type enhanced, 32.0 nCPM)
- SPOCK3: (cell type enhanced, 2418.0 nCPM)
- EMC10: (cell type enhanced, 142.8 nCPM)
- CD22: (group enriched, 290.3 nCPM)
- PDE6B: (cell type enhanced, 86.7 nCPM)
- GPM6B: (cell type enhanced, 2340.1 nCPM)
- PIP: (cell type enriched, 4.3 nCPM)
- USP54: (cell type enhanced, 865.1 nCPM)
- AMOTL2: (cell type enhanced, 13.4 nCPM)
- SEPTIN7: (cell type enhanced, 2662.2 nCPM)
- TJAP1: (cell type enhanced, 140.7 nCPM)
- CENPN: (cell type enhanced, 9.6 nCPM)
- SEMA4D: (group enriched, 549.5 nCPM)
- TMEM229A: (cell type enhanced, 14.4 nCPM)
- YPEL2: (cell type enhanced, 399.0 nCPM)
- KLK6: (cell type enriched, 183.5 nCPM)
- SLC6A9: (cell type enhanced, 39.8 nCPM)
- FXYD4: (cell type enriched, 3.9 nCPM)
- FMNL2: (cell type enhanced, 4194.4 nCPM)
- SFTPC: (cell type enhanced, 18.7 nCPM)
- SGO1: (cell type enhanced, 2.3 nCPM)
- PSAT1: (cell type enhanced, 125.7 nCPM)
- MYH7B: (cell type enhanced, 21.8 nCPM)
- ATP8A1: (cell type enhanced, 1793.6 nCPM)
- CATSPERT: (cell type enhanced, 96.8 nCPM)
- USH1C: (cell type enhanced, 68.1 nCPM)
- RTKN (rhotekin): (group enriched, 85.9 nCPM)
- TMEM235: (group enriched, 174.8 nCPM)
- GLTP: (cell type enhanced, 229.8 nCPM)
- NDE1: (cell type enhanced, 225.6 nCPM)
- GLUL: (cell type enhanced, 416.2 nCPM)
- HEPN1: (group enriched, 186.6 nCPM)
- CNP: (group enriched, 962.3 nCPM)
- LRP2: (cell type enriched, 498.7 nCPM)
- USP50: (cell type enhanced, 24.6 nCPM)
- GNG7: (cell type enhanced, 489.6 nCPM)
- GJC2: (group enriched, 61.3 nCPM)
- NENF: (cell type enhanced, 164.2 nCPM)
- FAM222A: (cell type enhanced, 141.0 nCPM)
- CPM: (cell type enhanced, 317.8 nCPM)
- CDKN1C: (cell type enhanced, 154.7 nCPM)
- LIPA: (cell type enhanced, 564.4 nCPM)
- HCN2: (cell type enhanced, 128.2 nCPM)
- CHRAC1: (cell type enhanced, 28.0 nCPM)
- ARAP2: (cell type enhanced, 1219.8 nCPM)
- ENPP4: (cell type enhanced, 134.6 nCPM)
- CAPN9: (group enriched, 11.5 nCPM)
- FAXDC2: (cell type enhanced, 291.8 nCPM)
- MITF: (cell type enhanced, 408.6 nCPM)
- ATAD3C: (cell type enhanced, 15.1 nCPM)
- ZNF708: (cell type enhanced, 377.5 nCPM)
- TMEM63A: (cell type enhanced, 309.1 nCPM)
- NGFR (nerve growth factor receptor): (group enriched, 11.4 nCPM)
- CLEC12B: (cell type enhanced, 1.4 nCPM)
- HDAC11: (cell type enhanced, 67.9 nCPM)
- PRCD: (cell type enhanced, 31.7 nCPM)
- CLIC4: (cell type enhanced, 290.2 nCPM)
- KANK4: (cell type enhanced, 68.5 nCPM)
- TBC1D2: (cell type enhanced, 71.1 nCPM)
- TMEM151A: (cell type enhanced, 116.8 nCPM)
- PLEKHB1: (cell type enhanced, 179.2 nCPM)
- COL9A3 (collagen type IX alpha 3 chain): (group enriched, 88.0 nCPM)
- FEZ1 (fasciculation and elongation protein zeta 1): (cell type enhanced, 520.7 nCPM)
- APLN: (cell type enhanced, 6.6 nCPM)
- OLIG1: (group enriched, 231.0 nCPM)
- SMIM22: (cell type enhanced, 3.5 nCPM)
- SFR1: (cell type enhanced, 21.4 nCPM)
- DNAJC22: (cell type enhanced, 12.4 nCPM)
- LYRM9: (cell type enhanced, 4.6 nCPM)
- TYMS: (cell type enhanced, 28.7 nCPM)
- DOCK1: (cell type enhanced, 748.6 nCPM)
- SERPINB1: (group enriched, 23.0 nCPM)
- TMCC3: (group enriched, 151.9 nCPM)
- ELL2: (cell type enhanced, 567.6 nCPM)
- TMC6: (cell type enhanced, 133.6 nCPM)
- ENSG00000265118: (cell type enriched, 4.1 nCPM)
- SLC31A2: (cell type enriched, 222.0 nCPM)
- PIGH: (cell type enhanced, 92.1 nCPM)
- LLGL2: (cell type enhanced, 48.5 nCPM)
- SPATA22: (cell type enhanced, 121.8 nCPM)
- TMCC2: (cell type enhanced, 115.1 nCPM)
- PDE1C: (cell type enhanced, 1534.9 nCPM)
- SPOCD1: (group enriched, 4.4 nCPM)
- GPSM2: (cell type enhanced, 264.3 nCPM)
- PAQR4: (cell type enhanced, 81.2 nCPM)
- THBS2: (group enriched, 49.7 nCPM)
- S100B: (cell type enhanced, 1025.9 nCPM)
- TRPV5: (cell type enriched, 24.9 nCPM)
- PSEN1: (cell type enhanced, 755.9 nCPM)
- GAB1: (cell type enhanced, 1748.2 nCPM)
- CERS2: (cell type enhanced, 90.8 nCPM)
- C1orf198 (chromosome 1 open reading frame 198): (cell type enhanced, 120.5 nCPM)
- DBNDD2: (cell type enriched, 785.3 nCPM)
- NDRG1: (cell type enhanced, 227.7 nCPM)
- LANCL1: (cell type enhanced, 992.6 nCPM)
- ARSI: (cell type enriched, 35.0 nCPM)
- PEX5L: (cell type enhanced, 3240.2 nCPM)
- MTUS1: (cell type enhanced, 679.9 nCPM)
- ARHGEF10: (cell type enhanced, 237.8 nCPM)
- ERBB3: (group enriched, 330.4 nCPM)
- ADGRE2: (cell type enhanced, 21.8 nCPM)
- GLDN: (group enriched, 847.0 nCPM)
- ERVW-1: (cell type enhanced, 2.1 nCPM)
- OTUD7B: (cell type enhanced, 354.0 nCPM)
- FIS1: (cell type enhanced, 190.2 nCPM)
- ZNF488: (group enriched, 45.9 nCPM)
- CARD14: (cell type enhanced, 14.9 nCPM)
- FNTB: (cell type enhanced, 210.9 nCPM)
- WHRN: (cell type enhanced, 162.1 nCPM)
- RASGRP3: (cell type enhanced, 343.0 nCPM)
- CDH19: (group enriched, 250.5 nCPM)
- CPB1: (cell type enhanced, 39.8 nCPM)
- HEPH: (group enriched, 35.6 nCPM)
- SCEL: (cell type enhanced, 4.9 nCPM)
- SH3GL3: (cell type enhanced, 1662.2 nCPM)
- ST18: (group enriched, 6059.6 nCPM)
- KCNJ10 (potassium inwardly rectifying channel subfamily J member 10): (group enriched, 141.2 nCPM)
- ANLN: (cell type enriched, 798.3 nCPM)
- PADI2: (cell type enhanced, 223.6 nCPM)
- PSORS1C1: (cell type enhanced, 5.1 nCPM)
- RNF141: (cell type enhanced, 98.0 nCPM)
- PDE8A: (cell type enhanced, 1541.2 nCPM)
- CDH20: (cell type enhanced, 1518.0 nCPM)
- ACSS2: (cell type enhanced, 138.9 nCPM)
- TMEM144: (cell type enriched, 2149.2 nCPM)
- SYNE3: (cell type enhanced, 45.7 nCPM)
- ABHD17B: (cell type enhanced, 243.0 nCPM)
- ACSBG1: (group enriched, 243.7 nCPM)
- CLMN: (cell type enhanced, 732.2 nCPM)
- DAAM2: (group enriched, 719.8 nCPM)
- LGI3: (cell type enhanced, 96.9 nCPM)
- PSRC1: (cell type enhanced, 97.2 nCPM)
- DOHH: (cell type enhanced, 48.0 nCPM)
- DNAH17: (cell type enriched, 76.5 nCPM)
- PLPP2: (cell type enhanced, 97.4 nCPM)
- MAG: (group enriched, 563.7 nCPM)
- CHRM5 (cholinergic receptor muscarinic 5): (cell type enhanced, 137.9 nCPM)
- SOX10: (group enriched, 122.4 nCPM)
- FANCB: (cell type enhanced, 44.2 nCPM)
- MAPK8IP1: (cell type enhanced, 102.4 nCPM)
- STK31: (cell type enhanced, 37.5 nCPM)
- S1PR5: (group enriched, 33.9 nCPM)
- PHLDA3: (cell type enhanced, 66.2 nCPM)
- ZDHHC9: (group enriched, 202.1 nCPM)
- POU3F3: (cell type enhanced, 2.3 nCPM)
- ZFYVE16: (cell type enhanced, 1128.3 nCPM)
- CAPN3: (cell type enriched, 415.1 nCPM)
- TMCO5A: (cell type enhanced, 1.2 nCPM)
- FFAR1: (group enriched, 6.0 nCPM)
- PMP2: (group enriched, 94.0 nCPM)
- SHTN1: (cell type enhanced, 1894.5 nCPM)
- CARNS1: (group enriched, 551.4 nCPM)
- ASZ1: (cell type enriched, 4.3 nCPM)
- IFIT3: (cell type enhanced, 115.3 nCPM)
- COL10A1 (collagen type X alpha 1 chain): (cell type enhanced, 59.2 nCPM)
- MARCOL: (cell type enhanced, 2.0 nCPM)
- GJB1 (gap junction protein beta 1): (cell type enriched, 102.4 nCPM)
- LIPE: (cell type enhanced, 80.7 nCPM)
- SLC26A9: (cell type enhanced, 4.1 nCPM)
- LDLRAP1: (cell type enhanced, 98.1 nCPM)
- CYP27A1: (cell type enhanced, 201.3 nCPM)
- TRIM59: (cell type enriched, 479.9 nCPM)
- PLXNB3: (cell type enhanced, 70.9 nCPM)
- NICOL1: (cell type enhanced, 278.7 nCPM)
- SVIP: (cell type enhanced, 227.1 nCPM)
- AMD1: (cell type enhanced, 254.2 nCPM)
- TMC7: (cell type enhanced, 175.6 nCPM)
- TLL2: (cell type enhanced, 32.7 nCPM)
- PROX1: (cell type enhanced, 156.7 nCPM)
- RAB33A: (cell type enhanced, 35.9 nCPM)
- PDE4B: (cell type enhanced, 5976.5 nCPM)
- PIK3C2B (phosphatidylinositol-4-phosphate 3-kinase catalytic subunit type 2 beta): (cell type enhanced, 203.5 nCPM)
- CDK18: (group enriched, 755.9 nCPM)
- LACC1: (cell type enhanced, 6.6 nCPM)
- GALNT15 (polypeptide N-acetylgalactosaminyltransferase 15): (group enriched, 121.3 nCPM)
- FRMD4B: (cell type enhanced, 1782.9 nCPM)
- PACC1: (cell type enhanced, 119.8 nCPM)
- OVOL3: (cell type enhanced, 2.3 nCPM)
- NKX2-2: (group enriched, 66.7 nCPM)
- DOCK5: (cell type enhanced, 1478.7 nCPM)
- AGA (aspartylglucosaminidase): (cell type enhanced, 36.7 nCPM)
- ADAMTS18: (cell type enhanced, 164.1 nCPM)
- GPD1: (cell type enhanced, 56.2 nCPM)
- CPA4: (cell type enhanced, 2.1 nCPM)
- LSS (lanosterol synthase): (cell type enhanced, 270.1 nCPM)
